Organism: Homo sapiens
Source: Enrichr library Rare Diseases GeneRIF Gene Lists
Set type: genes associated with a disease
Resource: https://www.ncbi.nlm.nih.gov/gene/about-generif

Genes (31):
CFC1, FOXA2, NR5A1, NUP93, ZEB2, NPHP3, KCNE1, DNAI1, GDF1, DNAH6, NKX2-5, NUP188, MMP21, RPSA, EVC2, RBFOX1, ZIC3, MTHFR, ANKS3, FGF12, CRELD1, CFAP53, SHROOM3, HLX, NEK8,
DNAAF19, MIR302F, ACVR2B, PKD1L1, DNAH5, GRK5

Gene set: Ivemark syndrome
